Set: allograft rejection, heart
Species: Homo sapiens
Database: Harmonizome dataset GAD Gene-Disease Associations
Description: disease cluster belonging to disease group immune (Genetic Association Database)
Set type: disease
Association: gene-disease associations curated from genetic association studies
Measurement: genetic association by data aggregation from genome-wide association and other genetic association studies

Genes (8):
- FCGR2A (Fc gamma receptor IIa)
- IL10 (interleukin 10)
- IL1B (interleukin 1 beta)
- IL1R1 (interleukin 1 receptor type 1)
- IL1RN (interleukin 1 receptor antagonist)
- IL6 (interleukin 6)
- TGFB1 (transforming growth factor beta 1)
- TNF (tumor necrosis factor)
